Erbb4 tyrosine kinase receptor (Erbb-4)
Therapeutic Target Database, successful target

Gene: ERBB4
Synonyms: Tyrosine kinase-type cell surface receptor HER4; Receptor tyrosine-protein kinase erbB-4; Proto-oncogene-like protein c-ErbB-4; P180erbB4; HER4
Class: Kinase
EC number: EC 2.7.10.1
Function: Required for normal cardiac muscle differentiation during embryonic development, and for postnatal cardiomyocyte proliferation. Required for normal development of the embryonic central nervous system, especially for normal neural crest cell migration and normal axon guidance. Required for mammary gland differentiation, induction of milk proteins and lactation. Acts as cell-surface receptor for the neuregulins NRG1, NRG2, NRG3 and NRG4 and the EGF family members BTC, EREG and HBEGF. Ligand binding triggers receptor dimerization and autophosphorylation at specific tyrosine residues that then serve as binding sites for scaffold proteins and effectors. Ligand specificity and signaling is modulated by alternative splicing, proteolytic processing, and by the formation of heterodimers with other ERBB family members, thereby creating multiple combinations of intracellular phosphotyrosines that trigger ligand- and context-specific cellular responses. Mediates phosphorylation of SHC1 and activation of the MAP kinases MAPK1/ERK2 and MAPK3/ERK1. Isoform JM-A CYT-1 and isoform JM-B CYT-1 phosphorylate PIK3R1, leading to the activation of phosphatidylinositol 3-kinase and AKT1 and protect cells against apoptosis. Isoform JM-A CYT-1 and isoform JM-B CYT-1 mediate reorganization of the actin cytoskeleton and promote cell migration in response to NRG1. Isoform JM-A CYT-2 and isoform JM-B CYT-2 lack the phosphotyrosine that mediates interaction with PIK3R1, and hence do not phosphorylate PIK3R1, do not protect cells against apoptosis, and do not promote reorganization of the actin cytoskeleton and cell migration. Proteolytic processing of isoform JM-A CYT-1 and isoform JM-A CYT-2 gives rise to the corresponding soluble intracellular domains (4ICD) that translocate to the nucleus, promote nuclear import of STAT5A, activation of STAT5A, mammary epithelium differentiation, cell proliferation and activation of gene expression. The ERBB4 soluble intracellular domains (4ICD) colocalize with STAT5A at the CSN2 promoter to regulate transcription of milk proteins during lactation. The ERBB4 soluble intracellular domains can also translocate to mitochondria and promote apoptosis. Tyrosine-protein kinase that plays an essential role as cell surface receptor for neuregulins and EGF family members and regulates development of the heart, the central nervous system and the mammary gland, gene transcription, cell proliferation, differentiation, migration and apoptosis.

Drugs by highest clinical status
Approved: Dacomitinib (antagonist)
Phase 3: RG7388 (inhibitor)
Phase 2: JI-101 (modulator); CI-1033 (inhibitor)
Phase 1: JNJ-26483327 (inhibitor)
Investigative: HDS-029 (inhibitor); PMID24915291C38 (inhibitor)
